Organism: Xenopus tropicalis
Source: Gene Ontology annotations
Aspect: biological process
Evidence codes: IBA biological aspect of ancestor

Genes annotated directly (2):
- tmem64 (transmembrane protein 64): involved in, IBA
- tnfsf11 (TNF superfamily member 11): involved in, IBA

GO term: positive regulation of osteoclast differentiation
Any process that activates or increases the frequency, rate or extent of osteoclast differentiation.
Identifier: GO:0045672
Synonyms: up regulation of osteoclast differentiation; up-regulation of osteoclast differentiation; upregulation of osteoclast differentiation
Parent terms: is a positive regulation of myeloid leukocyte differentiation; is a regulation of osteoclast differentiation
Regulates: positively regulates osteoclast differentiation
